Organism: Xenopus tropicalis
Source: Gene Ontology annotations
Aspect: biological process
Evidence codes: IBA biological aspect of ancestor

Genes annotated directly (1):
- LOC116406722: involved in, IBA

GO term: retrotransposition
A type of transposition in which a transposable element (transposon) copies and pastes itself into a different genomic location by transcription and convertsion of the transcribed RNA back into DNA through reverse transcription.
Identifier: GO:0032197
Synonyms: Class I transposition; retrotransposon transposition; RNA-mediated transposition; transposition via RNA intermediate; transposition, RNA-mediated
Parent terms: is a transposition
